# LINC01689

Organism: Homo sapiens
Source: Enrichr library lncHUB lncRNA Co-Expression
Set type: genes whose expression correlates most with the named gene across public RNA-seq samples
Resource: https://amp.pharm.mssm.edu/lnchub/

Genes (100):
TMPRSS6, SPATA3, EXD1, GOLGA8F, OR1A2, CEBPA, F7, ITIH3, OR5W2, MIP, OR2B3, SLC35G4, LRTM3, OR7A17, LYPD4, OTP, OR10J5, ADAM30, OR12D3, OR4C5, SLC22A7, NFILZ, DMRTB1, GOLGA6B, SLC38A3,
GOLGA6D, EXOC3L4, PHYH, DAOA, CBLL2, ANKRD30BL, A1CF, PROP1, GOLGA8G, FAM221B, OR5AP2, GJD4, TAAR5, CFHR1, VTN, FAM186A, SLC35G3, PLA2G12B, OR6C75, OR10K1, SLC19A4P, OR6C65, OR10G3, DEFB116, DEFB118,
OR4K14, APOH, ITIH1, TRIM75, UPB1, F2, OR51V1, TMEM225, OR10K2, OR5AC2, CATSPER4, GOLGA6A, OR4D9, ASB18, TERB1, ANG, SLC35G5, MLXIPL, DEPDC4, OR1A1, GLT6D1, PRSS37, C20orf173, ZIM3, ITIH2,
CST8, OR10W1, KRTAP27-1, TEX54, MGAT4D, SLC16A13, OR8K1, PCDHB1, SLC36A3, ASGR1, OR4K2, CYLC2, SLC30A10, OR6S1, OR5A1, PRAMEF18, GOLGA6C, CCT8L2, GSTT4, OR9Q1, TMPRSS12, SERPIND1, SEC14L3, OR4K5, SERPINF2
